Organism: Homo sapiens
Source: miEAA, miRTarBase mature

microRNAs (20):
hsa-miR-6761-5p, hsa-miR-6847-5p, hsa-miR-1-3p, hsa-miR-627-3p, hsa-miR-4251, hsa-miR-4257, hsa-miR-4668-5p, hsa-miR-5003-3p, hsa-miR-548at-5p, hsa-miR-4329, hsa-miR-3942-3p, hsa-miR-4303, hsa-miR-4781-3p, hsa-miR-6512-3p, hsa-miR-6720-5p, hsa-miR-335-5p, hsa-miR-4267, hsa-miR-539-5p, hsa-miR-4762-3p, hsa-miR-130b-5p

microRNA set: ZNF579
